Organism: Homo sapiens
Source: Enrichr library Virus-Host PPI P-HIPSTer 2020
Set type: human proteins that interact, or are predicted to interact, with a virus or viral protein
Resource: http://phipster.org/

Genes (32):
APP, BAG3, CDK2, CHERP, CSNK2A1, CTNNB1, EP300, EZR, FN1, GRB2, H2AC4, H2AC7, H2BC21, H4C1, HLA-C, MACF1, MSN, NPM1, PRPF40A, SFN, SRC, STAT1, TCERG1, TRIB3, UBC,
UBD, YWHAB, YWHAE, YWHAG, YWHAH, YWHAQ, YWHAZ

Gene set: Human adenovirus 64 E2A DNA binding protein
